Organism: Homo sapiens
Source: ChEA3 tissue library, adipose
Content: genes co-expressed with the factor in samples of this tissue

Co-expressed genes (300):
MRPL12, DPM3, ROMO1, PHPT1, COPS9, JOSD2, EMC6, MZT2B, NDUFA11, LIN7B, UQCR11, ELOB, MIEN1, NAA38, CUTA, SEC61B, FDX2, SSNA1, POLR2L, MRPL34, MRPL43, C1orf122, MRPS34, ATP5IF1, NICOL1,
ALKBH7, POP7, RPLP1, TMUB1, CHCHD2, MLST8, FAM174C, NDUFC1, SDHAF1, AURKAIP1, RTL8C, TSR3, NHP2, RPL36, DNAJC30, OST4, TRAPPC6A, DOHH, MICOS13, MRPL38, DDA1, MPG, SLC25A6, MRPS24, THAP8,
ATP5MF, CAVIN3, C19orf53, DNPH1, RPS28, RHOD, PRDX5, SAC3D1, COX5A, SSR4, SELENOM, SELENOH, CHCHD5, SURF2, POLR2F, BOLA2B, POLR2I, MYPOP, AKT1S1, NDUFB7, ATP5F1D, BAD, GEMIN7, BOLA1, MDH2,
UQCC4, MRPS12, MACROD1, METTL26, RPP21, AC018755.16, MRPL28, EMD, ECI1, MOSPD3, SLX9, NDUFS6, MRPL4, CLPP, UQCC5, AC004967.7, NUDT16L1, AIP, TBCB, TSPO, TMEM11, MCRIP1, CCDC106, NDUFA8, ZFPL1,
CDK2AP2, NDUFS8, DUSP23, PTRHD1, SLC39A3, TMEM160, CHID1, CHLSN, TRIR, CIAO2B, SCAND1, MRPS26, TMEM187, FAM89B, SIRT6, MESP2, CLMB, DDT, NAA10, RPL18A, COX8A, FUOM, C19orf73, NCBP2AS2, TXNDC17,
CMC4, COX6A1, KPTN, ZNF524, PFDN2, DCTN3, POLD4, TMEM250, TXN2, CCDC124, LMAN2, ATP5ME, COPE, MRM1, TRMT61A, NDUFB10, B4GALT2, AP2S1, PAM16, PGLS, UBE2J2, ELP5, COX5B, C11orf68, YIF1A,
TMEM115, ZNF768, PAXX, FAM50B, SWI5, CISD3, OXLD1, RBM42, YIPF2, DNLZ, ZNF784, GNG5, GPAA1, PRELID1, CTU1, DRAP1, UBXN6, CUEDC2, HMBS, UQCC2, RP11-73M18.2, SEC13, DGCR6L, NDUFA7, ETHE1,
CHCHD1, SLC33A2, MIF, RPL18, PTRH1, TOLLIP, RPL35, ATP5MC1, FAAP20, BBLN, FAU, CPTP, AC024592.12, MRPL41, NOSIP, ZNF579, GIPC1, BCAT2, SNRPC, NDUFAF2, RER1, CHCHD6, SERF2, PIERCE1, UBL7,
REXO4, FBXL15, UQCRQ, SPSB2, PIN1, MRPL15, INKA1, EEFSEC, HSPE1, NFKBIL1, RALY, NTMT1, UQCR10, TIMM13, RNASEK, MPND, RPS19BP1, UBTD1, ARL2, FBXW9, PDCD5, FKBP2, POLR2J, PPP1R16A, RPL8,
SDF4, ZNF511, TUSC1, HSD11B1L, CIB1, NT5C, MAP2K2, KRT10, HIGD2A, RFNG, POLR3H, HSPBP1, PTDSS2, RABAC1, TSEN34, NDUFA13, CCDC137, COMT, ZDHHC12, PDAP1, AJM1, RPL38, HSPB1, ZNF787, RING1,
EIF4EBP1, PPDPF, TMEM147, MRPL14, AHSA1, ANTKMT, MTLN, PIERCE2, PUF60, DECR2, SPCS1, PLPP7, MBD3, KIAA2013, RPS15, B3GAT3, HRAS, COMMD5, MRPL54, ATRAID, DPP7, NDUFB11, LSM4, C1orf35, NME3,
MRPL57, JTB, NUDT22, ZNF581, FBXL12, CHMP6, NDUFC2, C1orf56, TBCA, NDUFS3, MAP1LC3A, ATP5MJ, C11orf24, ESS2, DYNLT1, CDC34, SNRPF, PSMG3, PXMP2, MLF2, NDUFA2, STUB1, HMG20B, LAMTOR1, PGP

Transcription factor: ETV2 (ETS variant transcription factor 2)
